Set: kinesin
Organism: Homo sapiens
Source: Harmonizome dataset GeneRIF Biological Term Annotations
Set type: biological term
Association: gene-biological term associations from literature-supported statements describing functions of genes
Measurement: association by literature curation
Catalysis of movement along a microtubule, coupled to the hydrolysis of a nucleoside triphosphate (usually ATP). (Gene Ontology, GO_0003777)

Genes (75):
- KIF22 (kinesin family member 22)
- SNAP25 (synaptosome associated protein 25)
- RHOT1 (ras homolog family member T1)
- KIF9 (kinesin family member 9)
- APC (APC regulator of Wnt signaling pathway)
- KIF1B (kinesin family member 1B)
- ROS1 (ROS proto-oncogene 1, receptor tyrosine kinase)
- MIR183 (microRNA 183)
- KIF21A (kinesin family member 21A)
- KCNC1 (potassium voltage-gated channel subfamily C member 1)
- FMR1 (fragile X messenger ribonucleoprotein 1)
- SCOC (short coiled-coil protein)
- KIF2C (kinesin family member 2C)
- DYNC1H1 (dynein cytoplasmic 1 heavy chain 1)
- RAB3A (RAB3A, member RAS oncogene family)
- SNCA (synuclein alpha)
- CDK1 (cyclin dependent kinase 1)
- KIF16B (kinesin family member 16B)
- FEZ1 (fasciculation and elongation protein zeta 1)
- KIF20A (kinesin family member 20A)
- KIF11 (kinesin family member 11)
- PLEKHM2 (pleckstrin homology and RUN domain containing M2)
- MAPT (microtubule associated protein tau)
- STARD9 (StAR related lipid transfer domain containing 9)
- RRBP1 (ribosome binding protein 1)
- MAPRE1 (microtubule associated protein RP/EB family member 1)
- KIF5B (kinesin family member 5B)
- KIF14 (kinesin family member 14)
- KIF1A (kinesin family member 1A)
- ITGB1 (integrin subunit beta 1)
- CDK2 (cyclin dependent kinase 2)
- CSNK2A1 (casein kinase 2 alpha 1)
- KIF5A (kinesin family member 5A)
- ADAM12 (ADAM metallopeptidase domain 12)
- GEM (GTP binding protein overexpressed in skeletal muscle)
- KIFBP (kinesin family binding protein)
- CLIP1 (CAP-Gly domain containing linker protein 1)
- CENPE (centromere protein E)
- KIF18A (kinesin family member 18A)
- KIF13A (kinesin family member 13A)
- FURIN (furin, paired basic amino acid cleaving enzyme)
- ARL5B (ARF like GTPase 5B)
- MAPK8IP1 (mitogen-activated protein kinase 8 interacting protein 1)
- PIKFYVE (phosphoinositide kinase, FYVE-type zinc finger containing)
- SNW1 (SNW domain containing 1)
- KTN1 (kinectin 1)
- KIF6 (kinesin family member 6)
- JUN (Jun proto-oncogene, AP-1 transcription factor subunit)
- SNAP23 (synaptosome associated protein 23)
- TRAK2 (trafficking kinesin protein 2)
- ZFYVE26 (zinc finger FYVE-type containing 26)
- SPAG9 (sperm associated antigen 9)
- PRC1 (protein regulator of cytokinesis 1)
- KIF2B (kinesin family member 2B)
- PSEN1 (presenilin 1)
- RET (ret proto-oncogene)
- FOXN3 (forkhead box N3)
- KIF7 (kinesin family member 7)
- KCNA5 (potassium voltage-gated channel subfamily A member 5)
- STX1A (syntaxin 1A)
- CCP110 (centriolar coiled-coil protein 110)
- KIF3C (kinesin family member 3C)
- CCDC6 (coiled-coil domain containing 6)
- ATAD2 (ATPase family AAA domain containing 2)
- KIF24 (kinesin family member 24)
- SYNE2 (spectrin repeat containing nuclear envelope protein 2)
- KIF5C (kinesin family member 5C)
- KLC1 (kinesin light chain 1)
- KIF2A (kinesin family member 2A)
- RCC1 (regulator of chromosome condensation 1)
- APPBP2 (amyloid beta precursor protein binding protein 2)
- RAP1A (RAP1A, member of RAS oncogene family)
- TFRC (transferrin receptor)
- AP1AR (adaptor related protein complex 1 associated regulatory protein)
- SYNE1 (spectrin repeat containing nuclear envelope protein 1)
